Organism: Candidozyma auris
Source: Gene Ontology annotations
Aspect: molecular function
Evidence codes: IEA electronic annotation

Genes annotated directly (1):
- CJI97_003537: enables, IEA

GO term: phosphoribosyl-ATP diphosphatase activity
Catalysis of the reaction: 1-(5-phospho-D-ribosyl)-ATP + H2O = 1-(5-phosphonatoribosyl)-5'-AMP + diphosphate + H+.
Identifier: GO:0004636
Synonyms: phosphoribosyl-ATP pyrophosphatase activity
Parent terms: is a pyrophosphatase activity
